Organism: Homo sapiens
Source: Harmonizome dataset PFOCR Pathway Figure Associations 2024
Set type: pathway
Association: protein-pathway associations extracted from figures in published literature
Measurement: association by literature curation

Genes (13):
- ANXA1 (annexin A1)
- ANXA5 (annexin A5)
- RAB10 (RAB10, member RAS oncogene family)
- MB (myoglobin)
- RB1 (RB transcriptional corepressor 1)
- ANXA6 (annexin A6)
- PGAM4 (phosphoglycerate mutase family member 4)
- PYGL (glycogen phosphorylase L)
- ATP2B3 (ATPase plasma membrane Ca2+ transporting 3)
- MSN (moesin)
- ATP2A2 (ATPase sarcoplasmic/endoplasmic reticulum Ca2+ transporting 2)
- MYADM (myeloid associated differentiation marker)
- CPOX (coproporphyrinogen oxidase)

Gene list: PMC10531073__F3
Fluconazole-Induced Protein Changes in Osteogenic and Immune Metabolic Pathways of Dental Pulp Mesenchymal Stem Cells of Osteopetrosis Patients (Pathway Figure Optical Character Recognition, )
Study: PMC10531073
Link: https://pfocr.wikipathways.org/figures/PMC10531073__F3.html
